Organism: Homo sapiens
Source: Harmonizome dataset CTD Gene-Chemical Interactions
Set type: chemical
Association: gene-chemical associations by manual literature curation
Measurement: association by literature curation

Genes (9):
ALB, CXCL8, CYP3A4, F10, F2, HIF1A, KLK1, PTGS2, TFRC

Gene list: ferric citrate
Link: http://ctdbase.org/detail.go?type=chem&acc=C025314
